Organism: Homo sapiens
Source: miEAA, miRPathDB GO Biological process mature

microRNAs (7):
hsa-miR-133a-3p, hsa-miR-133b, hsa-miR-185-5p, hsa-miR-200b-3p, hsa-miR-200c-3p, hsa-miR-218-5p, hsa-miR-92a-2-5p

microRNA set: polarized epithelial cell differentiation
